Organism: Homo sapiens
Source: Enrichr library Rare Diseases GeneRIF ARCHS4 Predictions
Set type: genes associated with a disease
Resource: https://www.ncbi.nlm.nih.gov/gene/about-generif

Genes (200):
ABCC1, ABL1, ACTN1, ACTN4, ADAM15, ADAM9, AFAP1, AHNAK, AJUBA, AKT1, ANKRD52, APH1A, APLP2, APP, ATRN, BCAR1, BCAR3, BCL9L, BLTP2, BMP1, CALR, CAPN2, CAPNS1, CAV1, CAVIN1,
CCND1, CD151, CDC42BPB, CDC42EP1, CENPB, CHPF, CHPF2, CKAP4, CLIC4, CLPTM1, CNOT12, COL4A2, CRIM1, CRTAP, CTNNA1, DAG1, DAPK3, DLST, ECE1, EHD2, EIF4G1, EPAS1, EPHA2, ERF, ERGIC1,
ESYT2, EVC, EXT1, EXT2, FAM120A, FKBP10, FLII, FLNA, FLNB, FN1, FNDC3B, FRMD6, FSTL3, GALNT10, GALNT2, GANAB, GBF1, GCN1, GIPC1, GNG12, GPC1, GPR107, HDLBP, HEG1, HMGXB3,
HSPG2, IGF2R, IGFBP4, IL6ST, INF2, INPPL1, ISY1-RAB43, ITGA2, ITGA3, ITGB1, ITGB5, ITPR3, KDELR2, KHNYN, KIF1C, KIRREL1, LAMB1, LAMB2, LAMC1, LAMP1, LASP1, LMNA, LOXL2, LRP1, LRP10,
LRP5, LRRC59, LTBP2, MAN1B1, MGAT4B, MICAL2, MINK1, MMP14, MOGS, MPRIP, MRC2, MYH9, MYO1C, MYOF, NACC1, NDST1, NFE2L1, NIBAN2, NOMO1, NOMO2, NOP9, NOTCH2, NT5E, NUCB1, OSMR,
P4HB, PALM2AKAP2, PARVA, PCNX3, PDIA4, PIEZO1, PKM, PLCB3, PLEC, PLOD1, PLXNB2, PNPLA6, POFUT1, POFUT2, PTPRK, PTTG1IP, PVR, PXDC1, PXDN, PXN, RAB11FIP5, RAD23B, RHOC, RPS6KA4, RRAS,
RRBP1, S100A16, SDF4, SEC16A, SEC61A1, SEPTIN9, SERPINH1, SH3BP4, SH3BP5L, SHB, SHC1, SLC12A4, SLC16A3, SLC39A7, SLC4A2, SMAD3, SMG5, SMTN, SNX33, SPTBN1, SUPT6H, SURF4, SYDE1, SZRD1, TAOK2,
TBC1D9B, TFE3, THBS1, TIMP2, TINAGL1, TLN1, TM9SF4, TMBIM1, TMED9, TMEM184B, TMEM63B, TNFRSF10B, TNFRSF12A, TPD52L2, TPM4, TRAM2, TRIM8, TRIO, TUBB6, UBE3C, UPF1, VCP, WDR1, ZC3H7B, ZDHHC5

Gene list: Larsen syndrome
